Compound: BAY-6096
Species: Homo sapiens
Database: Probes & Drugs

Targets (4):
- DRD2 (dopamine receptor D2): biochemical pActivity 5.85
- ADRA2A (adrenoceptor alpha 2A): cellular pActivity 5.0
- ADRA2B (adrenoceptor alpha 2B): antagonist; biochemical pActivity 7.68; cellular pActivity 7.76
- ADRA1A (adrenoceptor alpha 1A): cellular pActivity 5.26
